Organism: Homo sapiens
Source: miEAA, GO Annotations indirect mature

microRNAs (73):
- hsa-miR-6840-3p
- hsa-miR-6808-5p
- hsa-miR-485-5p
- hsa-miR-302f
- hsa-miR-4695-5p
- hsa-miR-378a-5p
- hsa-miR-181c-5p
- hsa-miR-4438
- hsa-miR-421
- hsa-miR-30d-5p
- hsa-miR-1827
- hsa-miR-940
- hsa-miR-181d-5p
- hsa-miR-6884-5p
- hsa-miR-7151-3p
- hsa-miR-19b-3p
- hsa-miR-4722-5p
- hsa-miR-374a-5p
- hsa-miR-106a-5p
- hsa-miR-3612
- hsa-miR-1306-5p
- hsa-miR-7160-5p
- hsa-miR-3133
- hsa-miR-6893-5p
- hsa-miR-4537
- hsa-miR-101-3p
- hsa-miR-543
- hsa-miR-92a-3p
- hsa-miR-219b-3p
- hsa-miR-18a-5p
- hsa-miR-30b-5p
- hsa-miR-4649-3p
- hsa-miR-100-5p
- hsa-miR-6746-5p
- hsa-miR-101-5p
- hsa-miR-1910-3p
- hsa-miR-650
- hsa-miR-218-5p
- hsa-miR-572
- hsa-miR-4747-3p
- hsa-miR-6771-5p
- hsa-miR-4454
- hsa-miR-4735-3p
- hsa-miR-2467-3p
- hsa-miR-8070
- hsa-miR-26a-5p
- hsa-miR-223-3p
- hsa-miR-432-5p
- hsa-miR-335-5p
- hsa-miR-6504-3p
- hsa-miR-1279
- hsa-miR-6759-3p
- hsa-miR-4262
- hsa-miR-5007-3p
- hsa-miR-4478
- hsa-miR-203a-3p
- hsa-miR-30c-5p
- hsa-miR-665
- hsa-miR-18b-5p
- hsa-miR-30a-5p
- hsa-miR-30e-5p
- hsa-miR-7155-3p
- hsa-miR-18a-3p
- hsa-miR-3929
- hsa-miR-181b-5p
- hsa-miR-181a-5p
- hsa-miR-376c-3p
- hsa-miR-3144-3p
- hsa-miR-186-3p
- hsa-miR-377-3p
- hsa-miR-6511a-5p
- hsa-miR-4768-3p
- hsa-miR-3136-3p

microRNA set: cellular response to nitrosative stress (GO:0071500)
